cardiac muscle cell development (GO:0055013)
Rattus norvegicus, miEAA, GO Annotations indirect mature

microRNAs (6):
rno-miR-1-3p, rno-miR-203a-3p, rno-miR-29a-3p, rno-miR-34a-5p, rno-miR-150-5p, rno-miR-29b-3p
